Gene set: microtubule plus-end binding
Species: Homo sapiens
Database: Harmonizome dataset GO Molecular Function Annotations 2023
Description: Interacting selectively and non-covalently with the plus end of a microtubule. (Gene Ontology, GO_0051010)
Link: http://amigo.geneontology.org/amigo/term/GO:0051010
Set type: molecular function
Association: gene-molecular function associations from curated gene annotations
Measurement: association by literature curation

Genes (20):
KNSTRN, CLIP1, NUMA1, PAFAH1B1, DST, FBXW11, APC, MAPRE3, TTBK2, TBCB, UBASH3A, CLASP1, KIF18A, KIF2C, CLIP2, CLIP3, MAPRE2, MAPRE1, STIM1, CLASP2
